amylase activity
Candida albicans SC5314, Gene Ontology annotations

Catalysis of the hydrolysis of amylose or an amylose derivative.

Identifier: GO:0016160
Parent terms: is a hydrolase activity, hydrolyzing O-glycosyl compounds
Child terms with annotated genes: alpha-amylase activity (2)
Aspect: molecular function
Evidence codes: ISS sequence or structural similarity

Genes annotated directly (1):
- GCA1 (Gca1p): enables, ISS PMID:10520161

Further genes annotated to more specific terms (2):
CAALFM_C504940WA MAL2
